TCF3 (transcription factor 3) (part 7 of 7)
Homo sapiens, UniBind robust binding sites

Method: ChIP-seq peaks with a well-placed motif match, within 1000 bases of a transcription start site; from most of the collection's experiments

Genes with a site, most supported first, continued:
ZFYVE28, ENSG00000290180, ADD1, AL121750.1, SLC75A1, NOP14, GRK4, HTT-AS, LRPAP1, ENSG00000250986, ENSG00000284727, ENSG00000290888, NSG1, STX18-IT1, ENSG00000289414, JAKMIP1, C4orf50, JAKMIP1-DT, AC113615.1, WFS1, PPP2R2C, MRFAP1, ENSG00000284847, S100P, TADA2B,
CFAP184, GRPEL1, ENSG00000245468, SORCS2, HTRA3, GPR78, ENSG00000284648, MIR3138, WDR1, RNA5SP155, ENSG00000289865, NKX3-2, ENSG00000246095, ENSG00000250634, CPEB2-DT, ENSG00000199420, ZBED11, ENSG00000288606, BST1, LAP3, FAM184B, LCORL, ENSG00000289849, ADGRA3, DHX15,
ENSG00000251638, CCDC149, SEPSECS, ENSG00000281501, SEL1L3, AC133961.1, SMIM20, STIM2-AS1, PCDH7, RELL1, TBC1D1, ENSG00000251635, AC021860.1, KLF3, ENSG00000231160, TLR6, FAM114A1, MIR574, TMEM156, WDR19, ENSG00000249207, AC108471.3, SMIM14, SMIM14-DT, UBE2K,
PDS5A, NSUN7, RNA5SP160, UCHL1, UCHL1-DT, LIMCH1, SLC30A9, ENSG00000249212, ENSG00000285454, SHISA3, KCTD8, COMMD8, LOC107986277, NFXL1, SLAIN2, LOC124900185, RASL11B, SCFD2, COMMD5P1, LNX1, LOC100506444, AC110792.3, GSX2, KDR, NMU,
SPMAP2L, REST, ENSG00000205682, ENSG00000286664, YTHDC1, ADAMTS3, ANKRD17-DT, CXCL8, CXCL6, CXCL1, AREG, RCHY1, THAP6, G3BP2, USO1, NUP54, ENSG00000286074, CCNI, ENSG00000289496, AC112253.1, CFAP299, RASGEF1B, ENSG00000234568, ENSG00000284516, TMEM150C,
THAP9, THAP9-AS1, COPS4, ENSG00000274154, ABRAXAS1, GPAT3, CDS1, WDFY3-AS2, WDFY3, MAPK10, SLC10A6, HSD17B11, ABCG2, PYURF, PIGY, PIGY-DT, ENSG00000249755, FAM13A, TIGD2, CCSER1, SMARCAD1, SMARCAD1-DT, TSPAN5, ENSG00000260641, LAMTOR3,
ENSG00000248161, NFKB1, AF213884.3, MANBA, SLC9B2, CENPE, CXXC4, RPL6P14, AC004053.1, TBCK, AIMP1, PAPSS1, SGMS2, LEF1-AS1, RPL34-DT, PLA2G12A, ELOVL6, ENSG00000288913, LOC105377366, ENSG00000288685, FAM241A, AC104779.1, NDST3, PRSS12, ENSG00000230671,
METTL14, METTL14-DT, SEC24D, ANXA5, CCNA2, FGF2, AFG2A, NUDT6, ENSG00000250322, AC093821.1, PPIAP76, ANKRD50, HSPA4L, PLK4, LINC02615, LOC101927259, SCLT1, ENSG00000248795, AC093766.1, ENSG00000201533, SCOC, ENSG00000196951, CLGN, TBC1D9, ENSG00000273472,
NOAZFP, SMARCA5, ZNF827, ENSG00000288998, RN7SL254P, NR3C2, DCLK2, AC107074.1, LINC02273, AC079340.3, MND1, AC106865.2, TLR2, MAP9, GUCY1A1, PDGFC, TMEM144, FNIP2, RAPGEF2, NAF1, TMA16, TRIM61, KLHL2, TMEM192, SPOCK3,
DDX60, DDX60L, PALLD, AC084866.2, ENSG00000198948, GALNTL6, GALNT7, ENSG00000290017, HMGB2, ENSG00000288728, MARK2P4, SPCS3, SPCS3-AS1, ENSG00000289149, ENSG00000177822, AC108142.1, AC114798.1, FBLP1, AC107222.2, RPL6P16, AC099343.2, AC084871.1, MIR3945HG, MIR3945, ENSG00000279460,
SLC25A4, LRP2BP, LTO1P1, CYP4V2, FLJ38576, FAT1, AC122138.1, ENSG00000260774, AHRR, ENSG00000250645, SLC9A3-OT1, AC026740.1, ZDHHC11B, LOC124906471, ENSG00000248949, NKD2, SLC12A7, CLPTM1L, ENSG00000286388, LINC01511, ENSG00000279908, SLC6A3, MIR6075, LPCAT1, ENSG00000271119,
ENSG00000291055, ENSG00000288549, NDUFS6, ENSG00000186493, IRX1, MED10, ENSG00000287031, UBE2QL1, LINC02102, TENT4A, MTRR, FASTKD3, ENSG00000249486, ENSG00000248537, LINC02112, ENSG00000244361, ENSG00000279450, ENSG00000250106, ENSG00000251196, DNAH5, TRIO, ENSG00000286970, ANKH, ENSG00000272057, MYO10,
BASP1, BASP1-AS1, H3P20, AC099517.1, C5orf22, DROSHA, RNU6-1079P, RNU6-378P, ZFR, NPR3, SLC45A2, AMACR, ENSG00000289791, C1QTNF3, RAD1, BRIX1, ENSG00000248349, ENSG00000279737, SKP2, LMBRD2, SLC1A3-AS1, OFD1P17, RNU6-1190P, ENSG00000248587, EGFLAM,
EGFLAM-AS2, LIFR, LIFR-AS1, MIR3650, DAB2, ENSG00000289699, AC114977.2, RPL37, GHR, PRELID3BP5, ENSG00000250711, AC008875.1, ZBTB35, HMGCS1, FGF10, FGF10-AS1, ITGA2, ITGA2-AS1, RPL13AP13, FST, NDUFS4, ENSG00000240535, GZMA, MCIDAS, PLPP1,
SLC38A9, ANKRD55-AS1, AC008940.1, AC008937.1, LOC101928505, GAPT, ELOVL7, ZSWIM6, ENSG00000288936, DIMT1, HTR1A, TRIM23, TRAPPC13, SHLD3, ENSG00000229666, ENSG00000248884, SLC30A5, KGD4, AK6, RAD17, TAF9, MARVELD2, OCLN, BDP1, MCCC2,
ENSG00000249743, ENSG00000251604, BTF3, ENSG00000272525, LINC01331, GCNT4, SV2C, ENSG00000248127, ENSG00000277188, F2R, ENSG00000225407, S100Z, AC008581.1, TBCA, AP3B1, MTX3, THBS4-AS1, SERINC5, ENSG00000288741, RASGRF2, ENSG00000251450, ENSG00000251001, LINC03195, RPS23, ENSG00000205464,
XRCC4, TMEM167A, FTH1P9, VCAN, COX7C, AC008539.1, MEF2C-AS2, ENSG00000245526, MEF2C, ENSG00000288740, ARRDC3-AS1, ARRDC3, NR2F1, MIR2277, ENSG00000287180, ARB2A, ARB2A-DT, SKIC3, ERAP1, ENSG00000251553, GIN1, PPIP5K2, NUDT12, AC024587.2, ENSG00000271849,
SLC25A46, CAMK4, STARD4, STARD4-AS1, RN7SKP57, ENSG00000224032, DCP2, TSSK1B, YTHDC2, LOC105379130, FEM1C, TMED7, TMED7-TICAM2, CDO1, LVRN, AC018752.1, SEMA6A, SNCAIP-AS2, SNX24, ENSG00000249996, PPIC, ENSG00000249112, ZNF608, ENSG00000248752, PHAX,
C5orf63, ENSG00000279446, SELENOTP2, PRRC1, ADAMTS19, ENSG00000249421, CHSY3, ENSG00000251680, RPL11P2, FNIP1, ENSG00000273217, ENSG00000279584, ENSG00000231585, ENSG00000281938, IL3, P4HA2, SLC22A5, MIR3936HG, TH2LCRR, CCNI2, SOWAHA, GDF9, UQCRQ, LOC105379178, FSTL4,
C5orf15, AC008608.2, TCF7, SKP1, ENSG00000280420, SAR1B, SEC24A, DDX46, C5orf24, PITX1-AS1, AC026691.1, SMAD5, SMAD5-AS1, ENSG00000274934, ENSG00000275646, ENSG00000277524, KLHL3, ENSG00000287067, PKD2L2, ENSG00000250159, FAM13B, ENSG00000246323, ENSG00000232174, RNU6-572P, SNORA74D,
PAIP2, SLC23A1, RNU5B-4P, ECSCR, ENSG00000279686, ENSG00000249689, AC008667.3, AC008667.4, ENSG00000250692, NRG2, LOC124900193, SRA1, APBB3, SLC35A4, MIR6831, RPL36P11, CD14, HARS2, HARS1, ENSG00000288892, PCDHB9, TAF7, ENSG00000288095, PCDHGA3, PCDHGA10,
PCDHGC3, RN7SL68P, ENSG00000228737, HDAC3, FCHSD1, RNF14, YIPF5, KCTD16, AC008700.1, RBM27, RBM27-POU4F3, GPR151, JAKMIP2, FBXO38, ENSG00000247199, ABLIM3, ENSG00000253865, MIR145, SLC26A2, SLC6A7, CD74, ENSG00000253852, MYOZ3, ENSG00000250309, GPX3,
TNIP1, ENSG00000289970, PDGFRL2P, GM2A, ATP6V1G1P5, SAP30L-AS1, LOC100128833, CNOT8, FAXDC2, MRPL22, HAVCR2, MED7, ADAM19, SOX30, ENSG00000253798, ENSG00000290601, THG1L, LSM11, AC025437.4, AC025437.5, AC025437.3, AC091979.2, EBF1, LINC02202, UBLCP1,
ENSG00000288764, IL12B, ENSG00000249738, ENSG00000248626, FABP6, ENSG00000253772, CCNJL, ZBED8, SLU7, GABRB2, CCNG1, ENSG00000254186, MAT2B, PANK3, SPDL1, ENSG00000253269, KRT18P41, LCP2, LOC100128059, KCNMB1, KCNIP1-OT1, NPM1, MIR3912, FBXW11, ENSG00000288799,
ENSG00000253218, SH3PXD2B, NEURL1B, ENSG00000253445, ENSG00000213386, ENSG00000289170, RPL26L1, RPL26L1-AS1, ATP6V0E1, CREBRF, RNA5SP200, HRH2, RN7SL684P, AC113391.2, HK3, FGFR4, RAB24, PRELID1, PFN3, ENSG00000248996, FAM193B, RMND5B, HNRNPAB, ENSG00000289390, ENSG00000253698,
RN7SL646P, ZFP2, ENSG00000290043, LTC4S, RNF130, GFPT2, CNOT6, SCGB3A1, ENSG00000250900, ENSG00000247049, ENSG00000233937, LINC01600, LINC02521, MYLK4, SERPINB9, NQO2, NQO2-AS1, ENSG00000232654, RNA5SP201, BPHL, TUBB2A, ENSG00000288840, SLC22A23, PXDC1, ENSG00000270504,
FAM50B, ENSG00000216657, KU-MEL-3, AL359643.2, PPP1R3G, FARS2, LYRM4, FARS2-AS2, AL136307.1, AL031123.2, LOC105374901, AL136361.1, RREB1, AL139095.5, SNRNP48, BMP6, ENSG00000217746, BLOC1S5, BLOC1S5-TXNDC5, SLC35B3, ENSG00000285219, TFAP2A, AL138885.2, AL138885.3, GCNT2,
PAK1IP1, C6orf52, MAK, ELOVL2, AL022724.3, AL157373.2, LOC100130357, ENSG00000145979, ENSG00000289257, CD83, ENSG00000289958, ENSG00000271888, 5S_rRNA, STMND1, NHLRC1, DEK, LNC-LBCS, CDKAL1, SOX4, AL512380.2, ENSG00000260455, LOC105374971, NGRNP4, PRL, MRS2,
GPLD1, ALDH5A1, LOC105374981, AL160400.1, AL133268.3, TRIM38, H4C1, H2AC4, HFE, H4C3, H1-4, H2BC6, ENSG00000216331, H4C5, H2AC8, H3C6, H2AC10P, H2BC10, ENSG00000290789, H4C8, ENSG00000289447, LOC101928743, HCG11, HMGN4, LOC105374988,
GUSBP2, ENSG00000287966, H2AC11, H4C9, H2BC12, MIR3143, H2AC12, GPR89P, H2BC13, ENSG00000217862, H2AC13, H2BC14, H2AC14, H4C11, H4C12, H2AC16, H3C11, OR2B6, RPLP2P1, ZNF165, AL121944.1, ENSG00000176933, ZKSCAN4, ZSCAN26, ENSG00000276302,
PGBD1, ENSG00000286819, Z98745.2, SCAND3, SCAND3-AS1, LINC00533, ENSG00000225173, TRIM27, ENSG00000204709, HLA-F, ENSG00000225864, AL645939.4, AL645939.5, HLA-H, ENSG00000230521, PPP1R11, TRIM26, RPP21, ENSG00000288805, HLA-E, GNL1, PRR3, ABCF1, ENSG00000290047, MRPS18B,
PPP1R10, ATAT1, C6orf136, DHX16, PPP1R18, NRM, MDC1, TUBB, FLOT1, ENSG00000272273, IER3, HCG20, DDR1, GTF2H4, ENSG00000288473, MUCL3, SFTA2, ENSG00000233529, ENSG00000222895, PSORS1C1, ENSG00000204528, HCG27, AL662844.4, AL662844.3, ENSG00000255899,
MIR6891, MICA, MICB, MICB-DT, MCCD1, DDX39B, DDX39B-AS1, SNORD84, ATP6V1G2, ATP6V1G2-DDX39B, NFKBIL1, LTA, ENSG00000289406, TNF, LTB, LST1, NCR3, PRRC2A, ENSG00000289375, APOM, BAG6, CSNK2B, GPANK1, ENSG00000263020, LY6G5C,
DDAH2, CLIC1, MSH5, MSH5-SAPCD1, VARS1, LSM2, ENSG00000289637, ENSG00000289829, SNORD48, SNHG32, NEU1, SLC44A4, ZBTB12, SKIC2, NELFE, WHR1, DXO, PBX2, GPSM3, NOTCH4, HLA-DQA1, HLA-DQB1-AS1, HLA-DQB1, PSMB8-AS1, PSMB8,
PSMB9, TAP1, LINC03219, ENSG00000289559, HLA-DMA, ENSG00000248993, BRD2, AL645941.1, AL645941.3, HLA-DPA1, HLA-DPB1, HSD17B8, MIR219A1, RING1, ENSG00000288751, VPS52, RPS18, B3GALT4, RGL2, TAPBP, KIFC1, PHF1, CUTA, ZBTB9, ENSG00000274259,
ENSG00000204188, RN7SL26P, BAK1, UQCC2, IP6K3, LEMD2, LINC01016, GRM4, RPS10, RPS10-NUDT3, PACSIN1, SPDEF, RPL7P25, ILRUN, ILRUN-AS1, ANKS1A, TCP11, ZNF76, RPL10A, SRPK1, MAPK13, RAB44, PPIL1, RNF8, MIR4462,
ENSG00000279942, ZFAND3-DT, GLO1, LOC100128655, SAYSD1, LRFN2, TREML1, ENSG00000290034, TREM1, LINC01276, ENSG00000231102, ENSG00000124593, FRS3, PRICKLE4, TOMM6, BYSL, MED20, ENSG00000288721, ENSG00000223946, BICRAL, GNMT, PPP2R5D, PPP2R5D-DT, RRP36, ENSG00000272170,
SRF, CUL9, CRIP3, ZNF318, ENSG00000287055, DLK2, POLR1C, LRRC73, MRPS18A, AL136131.2, AL136131.3, SCIRT, TMEM63B, MRPL14, SLC35B2, NFKBIE, SPATS1, ENSG00000237530, ENSG00000286417, SUPT3H, CLIC5, ENPP5, RCAN2, RCAN2-DT, CYP39A1,
SLC25A27, TNFRSF21, CENPQ, MMUT, C6orf141, TRAM2, TRAM2-AS1, ENSG00000216775, LOC730101, CILK1, FBXO9, LOC128031835, ENSG00000231441, KIAA1586, BAG2, ENSG00000226803, PRIM2, PTP4A1, AL135905.1, LOC128125822, SCAT8, ENSG00000243828, ADGRB3, ENSG00000230910, LOC127898563,
COL19A1, FAM135A, FAM135A-AS1, B3GAT2, RIMS1, MIR4282, ENSG00000232422, KHDC1-AS1, ENSG00000243501, ENSG00000229862, COX7A2, ENSG00000217488, MYO6, LINC02540, ENSG00000217786, LCA5, AL391840.3, SH3BGRL2, ELOVL4, LOC124901351, RPL35AP18, TENT5A, IBTK, UBE3D, ME1,
CYB5R4, SNX14, AKIRIN2, CNR1, ENSG00000280277, ENSG00000220130, PNRC1, UBE2J1, ANKRD6, LYRM2, ENSG00000220871, MDN1, BACH2, MAP3K7, EPHA7, ENSG00000287683, MANEA, MANEA-DT, UFL1, ENSG00000233797, TYMSP1, ENSG00000283010, ENSG00000289501, POU3F2, COQ3,
ASCC3, ENSG00000260000, PREP, ENSG00000286084, ATG5, CRYBG1, RNU6-117P, CD24, MTRES1, SOBP, RNA5SP212, ENSG00000233511, SNX3, ENSG00000286562, AFG1L, FOXO3, Z95118.2, ARMC2, CCDC162P, RNY3P11, ZBTB24, ZBTB24-DT, RPS19P5, ENSG00000217041, CDK19,
RNU6-1115P, ENSG00000213149, GTF3C6, RPF2, ENSG00000218803, LINC02518, ENSG00000289198, MARCKS, MROCKI, HDAC2, HS3ST5, NT5DC1, LOC124901385, TSPYL4, TSPYL1, CALHM6, KPNA5, GOPC, NUS1, ENSG00000289372, SLC35F1, MAN1A1, AL078600.1, HSF2, SERINC1,
PKIB, ENSG00000279114, NKAIN2, TPD52L1, HEY2-AS1, HINT3, TRMT11, ECHDC1, PTPRK, ENSG00000289190, TMEM244, L3MBTL3, SAMD3, MED23, ENPP3, MOXD1, VNN2, SLC18B1, TBPL1, SLC2A12, SGK1, AL355881.1, AL596188.1, MIR3662, AHI1,
AHI1-DT, PDE7B, LOC101928373, SLC35D3, IL20RA, OLIG3, ENSG00000218499, NHSL1, ENSG00000234147, ENSG00000232618, PEX3, ADAT2, ENSG00000257065, HYMAI, FBXO30, EPM2A-DT, SHPRH, ADGB, AL138916.2, LUADT1, UST, ENSG00000236591, LOC124901426, AL031056.2, TAB2-AS1,
ULBP1, PPP1R14C, IYD, AKAP12, DCPH1, RMND1, ENSG00000220745, MTRF1L, IPCEF1, AL357075.3, RPL31P29, SCAF8, RNU6-824P, NOX3, ENSG00000287092, ENSG00000289830, ENSG00000220347, AL355297.2, MIR4466, ENSG00000213078, SNX9, SNX9-AS1, SERAC1, GTF2H5, DYNLT1,
MIR3918, FNDC1-AS1, RPL21P69, MRPL18, TCP1, SLC22A2, AL109933.5, ENSG00000270419, Z97205.2, AL133538.1, ENSG00000112541, LINC00602, TBXT, LNCDAT, LOC107986669, ENSG00000261420, RPS6KA2-IT1, MIR3939, CEP43, Z94721.1, ENSG00000272980, Z94721.3, CCR6, ENSG00000291286, ENSG00000217447,
ENSG00000287594, LINC02538, ENSG00000146521, AL009178.3, FRMD1, ENSG00000226445, THBS2, ERMARD, DYNLT2, LOC101929614, FAM120B, DLL1, LINC03014, LINC03015, FAM20C, ENSG00000249852, LOC105375118, LOC442497, LOC116435278, PDGFA, PRKAR1B-AS1, SUN1, GET4, COX19, CYP2W1,
AC073957.2, ENSG00000224079, AC091729.2, ZFAND2A, ZFAND2A-DT, PSMG3, PSMG3-AS1, ENSG00000205971, ELFN1-AS1, MIR4655, AC104129.1, MIR6836, IMMP1LP3, ENSG00000230914, CHST12, GRIFIN, MIR4648, IQCE, TTYH3, CARD11-AS1, CARD11, AC024028.1, SDK1, FOXK1, AC092428.1,
AP5Z1, PAPOLB, ENSG00000188365, AC093620.1, ENSG00000273084, AC092171.2, FBXL18, FSCN1, AIMP2, PMS2, KDELR2, DAGLB, MIOS, ENSG00000272894, LOC100533631, GLCCI1, ENSG00000233108, AC006042.1, NXPH1, SCIN, LOC107986768, ETV1, RPL6P21, LOC317727, ENSG00000270593,
ENSG00000223867, AHR, SNX13, ENSG00000279048, HDAC9, MACC1, GIRGL, ITGB8-AS1, SP4, STEAP1B-AS1, IL6, IL6-AS1, SNHG26, HYCC1, MALSU1, RNU7-143P, ENSG00000289109, TRA2A, FAM221A, AC006026.3, NPY, CYCS, ENSG00000290106, MIR148A, ENSG00000288962,
SNX10-AS1, HOXA5, ENSG00000233830, CPVL, CHN2, ENSG00000225264, DPY19L2P3, ENSG00000227014, ENSG00000283618, AC007036.2, GGCT, ENSG00000281039, CRHR2, AQP1, ENSG00000228015, HERPUD2-AS1, AOAH, LOC124900242, CDCA3P1, TRGV11, TRGVB, ENSG00000231916, TRGV9, ENSG00000226212, TRGV3,
TRGV2, VPS41, YAE1-DT, YAE1, ENSG00000188185, GLI3, ENSG00000290065, PSMA2, MRPL32, ENSG00000256646, BLVRA, POLR2J4, ENSG00000273432, ENSG00000290872, ENSG00000228903, PGAM2, AC017116.1, MIR6838, POLD2, YKT6, PPIA, H2AZ2-DT, SNHG15, ADCY1, SEPTIN7P2,
ENSG00000291208, IGFBP3, LINC03211, TNS3, VWC2, ZPBP, ENSG00000287521, AC020743.2, DDC-AS1, ENSG00000280890, ENSG00000223475, AC099681.3, AC099681.2, ZNF713, ENSG00000249773, MRPS17, NIPSNAP2, CCT6A, PSPH, ENSG00000227910, ENSG00000287588, ZNF107, ZNF138, ERV3-1, ENSG00000289108,
CCT6P1, CCT6A2P, ENSG00000272693, GUSB, LINC00174, LINC03011, RABGEF1P1, ENSG00000289015, ENSG00000289177, GTF2IRD1P1, SBDS, LOC105375344, SBDSP1, POM121, AC211476.2, TRIM50, FZD9, TBL2, VPS37D, ENSG00000225969, CLDN3, ELN, EIF4H, GTF2IRD1, ENSG00000279005,
RCC1L, GTF2IRD2B, HIP1, SRRM3, CCDC146, ENSG00000214439, ENSG00000291121, PTPN12, SEMA3C, HGF, PCLO, CROT, TP53TG1, ENSG00000273623, ENSG00000276185, ABCB4, ABCB1, ADAM22, STEAP4, STEAP1, ENSG00000105793, ENSG00000280440, TVP23CP1, LRRD1, ANKIB1,
KRIT1, ENSG00000285953, ENSG00000289027, AC007566.1, FAM133B, GNG11, COL1A2, SGCE, PON1, SDHAF3, ASNS, ENSG00000284627, BHLHA15, TMEM130, AC004893.3, SMURF1, ARPC1B, PDAP1, BUD31, ATP5MF, ATP5MF-PTCD1, ZNF655, ENSG00000272647, TMEM225B, ENSG00000224448,
OR2AE1, GJC3, AC004522.3, COPS6, MCM7, AP4M1, MIR4658, TRAPPC14, ENSG00000289690, ENSG00000289691, PPP1R35, PPP1R35-AS1, AC092849.2, ENSG00000289760, NYAP1, AC092849.3, AGFG2, ENSG00000184414, ENSG00000289886, PCOLCE, GIGYF1, TRIP6, MIR6875, SRRT, UFSP1,
ACHE, AP1S1, PLOD3, CLDN15, ENSG00000232445, ENSG00000278586, PRKRIP1, ORAI2, AC073517.1, ALKBH4, NFE4, PMPCB, DNAJC2, PSMC2, ENSG00000235354, ORC5, SRPK2, AC005050.3, CTB-30L5.1, CCDC71L, AC004917.1, PIK3CG, HBP1, ENSG00000250474, DLD,
LAMB1, NRCAM, PNPLA8, DNAJB9, THAP5, MDFIC, ENSG00000279086, CAV2, CAV2-DT, CAV1, AC006159.1, MET, ENSG00000004866, ST7-OT4, ST7-AS1, ENSG00000273596, ENSG00000277583, ENSG00000288635, ENSG00000273571, ST7-AS2, LSM8, KCND2, TSPAN12, RPL18P4, CADPS2,
NDUFA5, GRM8, FSCN3, LRRC4, RBM28, RNU7-27P, PRRT4, ENSG00000242588, ENSG00000273270, CCDC136, KCP, LOC392787, RN7SL306P, ENSG00000242162, AC011005.4, MIR96, MIR183, LOC105375501, UBE2H, ENSG00000244036, LINC03008, SSMEM1, CPA1, CEP41, ENSG00000278055,
MKLN1-AS, PODXL, PLXNA4, LOC100506937, CHCHD3, RNU6-92P, LRGUK, AC008154.1, AKR1B15, AGBL3, WDR91, STMP1, TRIM24, ENSG00000234658, RNU6-1272P, IFT56, AC083880.1, KLRG2, TBXAS1, HIPK2, SLC37A3, DENND2A, ENSG00000285904, ADCK2, AGK,
AGK-DT, DENND11, SSBP1, WEE2-AS1, ENSG00000239944, TRBV10-2, TRBV6-6, TRBV13, TRBV12-5, TRBV27, TRBV29-1, PRSS2, CASP2, ENSG00000231840, ZYX, FAM131B-AS2, MIR6892, EPHA1-AS1, EPHA1, TPK1, CNTNAP2, CNTNAP2-AS1, RNY1, GHET1, RN7SL521P,
ZNF282, AC073314.1, ZNF777, KRABD3, ZNF467, SSPOP, ZNF862, ACTR3C, LRRC61, ENSG00000188707, AC005586.2, LOC728743, LINC00996, GIMAP5, AOC1, ENSG00000289052, NOS3, AC010973.1, ASIC3, CDK5, FASTK, AGAP3, GBX1, DRC11L, ABCF2,
ABCF2-H2BK1, SMARCD3, MIR3907, CRYGN, RHEB, YBX1P4, ACTR3B, ENSG00000289146, HTR5A, INSIG1, INSIG1-DT, ENSG00000218672, LOC105375594, CNPY1, LOC389602, RNF32, RNF32-DT, AC006357.1, MNX1, ENSG00000243479, LOC105375610, ENSG00000233038, MIR595, ESYT2, AC004863.1,
VIPR2, ERICH1, DLGAP2, CLN8, CLN8-AS1, KBTBD11-OT1, KBTBD11, MIR8055, MIR4659B, PRAG1, CLDN23, MFHAS1, PPP1R3B, TNKS, MSRA, ENSG00000260093, SOX7-AS1, ENSG00000253695, PINX1, XKR6, TDH-AS1, FAM167A-AS1, RNU6-1084P, AF131216.5, ENSG00000269954,
LOC105379242, FDFT1, AC069185.1, ENSG00000284724, FGF20, MICU3, ENSG00000289225, SLC7A2, ENSG00000277466, MTUS1, MTUS1-DT, AC087273.1, PCM1, ENSG00000278886, PSD3, CSGALNACT1, LZTS1, AC018541.1, AC103719.1, ENSG00000280215, LOC124901902, DMTN, FHIP2B, NUDT18, BMP1,
ENSG00000248235, C8orf58, AC105046.2, PEBP4-AS1, RHOBTB2, TNFRSF10B, TNFRSF10B-AS1, TNFRSF10D, LOXL2-AS1, ENSG00000289461, ADAM28, ENSG00000253535, DOCK5, ENSG00000287185, EPHX2, MIR6843, ENSG00000253875, CCDC25, MIR4287, SCARA5, NUGGC, AC108449.2, HMGB1P23, KIF13B, DUSP4,
LOC107986935, RPL17P33, LINC00589, LINC02099, MIR3148, LEPROTL1, ENSG00000289334, DCTN6, DCTN6-DT, HIKESHIP3, PPP2CB, WRN, PURG, POFUT3, RNF122, LINC01605, PLPBP, BRF2, EIF4EBP1, AP006545.3, STAR, RNU6-323P, BAG4, LSM1, AC087362.2,
AC087623.1, ENSG00000239218, LINC03042, HTRA4, ADAM9, TM2D2, AC090739.1, SLC20A2, SMIM19, POMK, LOC124902100, ATP6V1G1P2, ENSG00000248347, ENSG00000253817, SPIDR, CEBPD, ENSG00000289275, ENSG00000279881, SNAI2, ENSG00000288761, SNTG1, ENSG00000254314, ENSG00000253924, RB1CC1, ENSG00000288818,
AC022034.4, ATP6V1H, RGS20, MRPL15, ENSG00000270980, SOX17, CHCHD7, PLAG1, BPNT2, LINC01606, ENSG00000287301, FAM110B, CA8, AC022182.2, YTHDF3, ENSG00000270673, BHLHE22, BHLHE22-AS1, CYP7B1, AC104232.3, ARMC1, ADHFE1, ENSG00000285791, AC009879.4, VCPIP1,
C8orf44-SGK3, AC022874.1, CPA6, LACTB2, XKR9, ENSG00000285579, EYA1, MSC-AS1, MSC, TRPA1, KCNB2, TERF1, SBSPON, RDH10, RPL7, AC027018.1, RNU6-1300P, GDAP1, AC103952.1, PKIA, ZC2HC1A, ENSG00000286675, IL7, ENSG00000285744, LOC124901966,
AC012533.1, AC022778.1, PAG1, IMPA1, ZFAND1, AC060765.1, RBIS, CA13, ENSG00000258256, CA2, ENSG00000253549, WWP1, WWP1-AS1, C8orf88, FLJ46284, CIBAR1, CIBAR1-DT, AC084346.1, ENSG00000275386, GEM, VIRMA, VIRMA-DT, ENSG00000261437, TP53INP1, PLEKHF2,
UQCRB, UQCRB-AS1, CPQ, MATN2, ERICH5, AC016877.3, ENSG00000237704, POLR2K, SPAG1, ENSG00000253217, MIR4471, AP000424.2, ANKRD46, SLEAR, LOC100419977, NACA4P, AP001208.1, LOC124902079, NCALD, ENSG00000250684, RPL5P24, BAALC, ENSG00000236939, AC025370.1, SLC25A32,
DCAF13, ENSG00000253477, ENSG00000253582, EIF3E, EMC2, TMEM74, NUDCD1, ENY2, SYBU, ENSG00000248050, RAD21, RAD21-AS1, MIR3610, ENSG00000225885, SAMD12, ENSG00000281641, TAF2, AP005717.2, DSCC1, ENSG00000245330, ENSG00000253819, LOC124902013, SACK1A, ENSG00000253258, C8orf76,
FBXO32, LINC00964, LRATD2, MIR1207, AC100822.1, LOC124902022, ASAP1, EFR3A, KCNQ3, DNAAF11, PHF20L1, CCN4, ENSG00000283197, ST3GAL1, ENSG00000261220, LOC124900268, ZFAT, LOC105375781, ENSG00000274064, ENSG00000279766, ENSG00000280303, AC011676.4, ASTILCS, MROH5, LOC124902031,
LINC00051, ENSG00000289411, LY6K, LYPD2, LY6D, AC083841.2, LY6E, ENSG00000247317, ENSG00000291308, LY6S-AS1, GPIHBP1, ZFP41, ZC3H3, RN7SKP175, AC067930.8, AC067930.3, MROH6, ENSG00000255050, NAPRT, ENSG00000279605, EEF1D, TIGD5, PYCR3, ENSG00000181097, SACK1H,
IQANK1, MIR4664, NRBP2, MIR661, GRINA, ENSG00000204791, OPLAH, GPAA1, CYC1, SHARPIN, WDR97, HGH1, TSSK5P, HSF1, BOP1, MIR6848, MIR939, LRRC24, AC084125.3, ZNF34, ZNF16, DOCK8, DOCK8-AS1, ENSG00000229875, RNU2-25P,
SLC1A1, PLPP6, AL353151.2, RCL1, MIR101-2, AL158147.1, PLGRKT, RIC1, INCR1, MAHAC, ENSG00000231381, DMAC1, CCDC171, SH3GL2, HAUS6, PLIN2, AL391834.1, RPS6, SMNP, HACD4, KLHL9, IFNA2, ENSG00000237691, IFNWP19, CDKN2B,
TUSC1, LINC03106, IFT74, PLAA, RIGI, DFFBP1, RPS11P4, APTX, DNAJA1, SMU1, B4GALT1-AS1, SPINK4, ANKRD18B, CYP4F26P, PTENP1, PTENP1-AS, UBE2R2, DCAF12, NUDT2, KIF24, DNAI1, FAM219A, ENHO, RPP25L, IL11RA,
LOC730098, AL162231.2, ENSG00000261215, CCL19, ENSG00000288583, DNAJB5-DT, SPATA31G1, VCP, PIGO, PIGO-AS1, UNC13B, RUSC2, ENSG00000288586, LOC101926948, NPR2, FAM221B, ENSG00000285645, HRCT1, RECK, GLIPR2, CCIN, MELK, GRHPR, ZBTB5, EXOSC3,
SHB, ENSG00000255872, ENSG00000180071, ENSG00000204860, LOC105376060, ENSG00000278077, ENSG00000288225, ENSG00000232815, LINC01506, FXN, ENSG00000285130, ABHD17B, C9orf85, RORB, OSTF1, H3P32, PCA3, GNA14, GNAQ, CEP78, ENSG00000289440, RPS6P12, KIF27, NTRK2, AL353743.2,
KIF27P2, NAA35, GAS1RR, DAPK1, SPIN1, LOC124902204, LINC02843, SECISBP2, LINC03062, AL355607.1, ROR2, SPTLC1, ENSG00000290645, IPPK, BICD2, AL390760.1, WNK2, FAM120A, PHF2, MIR548AU, SLC71A2, AOPEP, AL157936.1, RNU6-1160P, PRXL2C,
CTSV, ENSG00000235494, TSTD2, NCBP1, KRT18P13, FOXE1, PTCSC2, TRMO, AL499604.1, ANKS6, GALNT12, LOC124902229, TEX10, MSANTD3, TMEFF1, ENSG00000230161, ZNF189, MRPL50, NIPSNAP3B, SLC44A1, FKTN, FKTN-AS1, ENSG00000279609, TMEM38B, RAD23B,
KLF4, AL358779.1, CTNNAL1, TMEM245, EPB41L4B, PTGR1, ENSG00000225513, PTBP3, INIP, ZFP37, FKBP15, WDR31, HDHD3, POLE3, C9orf43, COL27A1, MIR455, ATP6V1G1, TNFSF15, TNFSF8, TRIM32, ASTN2, TLR4, ENSG00000285082, LOC105376244,
CDK5RAP2, MEGF9, GSN-AS1, RN7SL187P, TTLL11, RC3H2, ZBTB26, RABGAP1, ENSG00000286718, MIR600, MIR7150, LHX2, LOC613206, PSMB7, MIR181B2, NR6A1, RNU4-82P, GAPVD1, ENSG00000229582, PBX3, MVB12B, AL161731.1, ZBTB34, AL450263.1, DENRP4,
SNORA65, LRSAM1, RPL12, CFAP157, TTC16, PTRH1, TOR2A, AK1, ST6GALNAC6-1, ST6GALNAC4, PIP5KL1, BBLN, ODF2, AL356481.2, ENSG00000234705, TBC1D13, ENDOG, LRRC8A, NUP188, DOLK, MIGA2, CRAT, IER5L, AL353803.5, LOC105376292,
PRRX2-AS1, TOR1B, TOR1A, AL158207.2, FNBP1, ASS1, ENSG00000289933, ABL1, LOC128092248, QRFP, LAMC3, AIF1L, NUP214, ENSG00000226987, PLPP7, SNORD62A, AL358781.1, ENSG00000230289, AL160271.2, AK8, SPACA9, MIR548AW, GTF3C5, LOC105376306, MED22,
SNORD36C, REXO4, ADAMTS13, CACFD1, SLC2A6, VAV2, LOC100130548, BRD3, LOC101928384, LOC124902301, ENSG00000232355, PPP1R26, MRPS2, PIERCE1, KCNT1, NACC2, LOC107987142, QSOX2, CR392000.2, INPP5E, NOTCH1, MIR4674, MIR126, ENSG00000274356, CCDC183,
RABL6, CCDC183-AS1, MIR4292, TRAF2, MIR4479, FBXW5, C8G, LCNL1, TMEM210, ENSG00000261793, RNF208, RNF224, ENSG00000270259, NSMF, MRPL41, DPH7, ZMYND19, ENSG00000255585, MIR602, MT-CO1, MT-TW, MT-TA, MT-TN, MT-TC, MT-TY,
MT-ND3, MT-ND4, MT-TG, MT-TR, MT-ND4L, PLCXD1, GTPBP6, PPP2R3B, AL732314.6, AL672277.1, ENSG00000225661, CSF2RA, IL3RA, SLC25A6, ENSG00000169093, P2RY8, AKAP17A, ENSG00000289620, ENSG00000169084, ZBED1, MIR6089, LINC03112, CD99P1, ARSL, PRKX,
HADHBP1, PNPLA4, ENSG00000285679, FAM9B, SHROOM2, WWC3, CLCN4, HCCS, HCCS-DT, ARHGAP6, MSL3, ENSG00000282840, PRPS2, ENSG00000289959, AC003035.2, MOSPD2, FANCB, PIGA, PIR, CLTRN, ENSG00000285602, CA5BP1, CA5B, AP1S2, ENSG00000289237,
CTPS2, RBBP7, LOC101928389, SCML1, SCML2, PPEF1, PHKA2, ENSG00000286724, MAP7D2, EIF1AX-AS1, EIF1AX, RPS6KA3, YY2, SMS, CXorf58, APOO, KLHL15, PDK3, POLA1, GK, DYNLT3, SRPX, LOC124905176, RNU7-7P, LINC03053,
DDX3X, NYX, ENSG00000233033, GPR34, CASK, NDP-AS1, FUNDC1, KDM6A, RP2, JADE3, ENSG00000288759, NDUFB11, RBM10, CDK16, SYN1, ZNF81, ZNF630, AC244636.3, ENSG00000227302, VN1R110P, WAS, AC231533.1, PQBP1, TIMM17B, OTUD5,
GRIPAP1, TFE3, PRAF2, WDR45, ENSG00000288053, MAGIX, ENSG00000279422, PRICKLE3, SYP, PPP1R3F, ENSG00000286181, ENSG00000290184, USP27X-DT, USP27X, CLCN5, CCNB3, ENSG00000226881, GSPT2, TSPYL2, KANTR, IQSEC2, MIR6857, AC233728.1, FAM120C, TSR2,
GNL3L, MAGED2, APEX2, VCF2, USP51, ENSG00000288739, RRAGB, NBDY, SPIN2B, AL022157.1, ZXDA, ARHGEF9, MIR1468, MTMR8, LAS1L, MIR223, AR, NALF2, GDPD2, LOC105373244, DLG3, DLG3-AS1, SLC7A3, IL2RG, ENSG00000285171,
TAF1, INGX, LOC100129291, ENSG00000196933, RTL5, CITED1, PHKA1, NAP1L2, RLIM, ABCB7, ZDHHC15, MAGEE1, PGK1, ATP7A, ENSG00000248503, TAF9B, RTL3, RPS6KA6, HDX, KLHL4, DIAPH2, CSTF2, TRMT2B, CENPI, TIMM8A,
BTK, ARMCX2, ZMAT1, TMSB15A, AL035427.1, AL035427.2, GPRASP3, BEX4, BEX2, MORF4L2, ENSG00000231154, RAB9B, ENSG00000288597, ZCCHC18, MORC4, GAPDHP77, NXT2, ENSG00000289870, TMEM164, AMMECR1, CHRDL1, PAK3, TRPC5OS, AMOT, PLS3-AS1,
PHF5AP4, IL13RA1, ZCCHC12, SLC25A5, SLC25A5-AS1, UBE2A, NKRF, ENSG00000289864, SOWAHD, NKAP, ENSG00000282933, ENSG00000101883, NKAPP1, TMEM255A, LAMP2, CUL4B, MCTS1, C1GALT1C1, THOC2, MEMO1P4, XIAP, TENM1, ENSG00000232599, OCRL, APLN,
ZDHHC9, ENSG00000235189, AIFM1, AL139234.1, ENOX2, ENSG00000228089, HPRT1, LINC00629, PABIR3, PABIR2, SMIM10, ZNF75D, INTS6L, INTS6L-AS1, ENSG00000231513, FHL1, MAP7D3, HTATSF1, RBMX, ENSG00000291054, ATP11C, AFF2, AC002368.1, IDS, HMGB3,
PNMA5, ZFP92, CCNQ, DUSP9, PNCK, ENSG00000232725, SRPK3, AVPR2, NAA10, MIR718, MECP2, EMD, AC245140.2, SNORA70, ATP6AP1, ATP6AP1-DT, GDI1, FAM50A, PLXNA3, DKC1, VBP1, RAB39B, CLIC2, VAMP7
